Malar prominence
Homo sapiens, Human Phenotype Ontology gene annotations

Prominence of the malar process of the maxilla and infraorbital area appreciated in profile and from in front of the face.

Identifier: HP:0010620
Synonyms: Malar excess; Malar hyperplasia; Prominent malar region
Parent terms: is a Abnormal zygomatic bone morphology

Genes with this phenotype in their diseases (7):
- CTDP1 (CTD phosphatase 1): congenital cataracts-facial dysmorphism-neuropathy syndrome (OMIM:604168); Congenital cataracts-facial dysmorphism-neuropathy syndrome (ORPHA:48431, very frequent)
- HBB (hemoglobin subunit beta): Unstable beta globin chain variant disease (ORPHA:231226, very rare); Beta-thalassemia major (ORPHA:231214, occasional)
- HDAC8 (histone deacetylase 8): Wilson-Turner syndrome (ORPHA:3459, very frequent)
- LAS1L (LAS1 like ribosome biogenesis factor): Wilson-Turner syndrome (ORPHA:3459, very frequent)
- NBN (nibrin): Nijmegen breakage syndrome (OMIM:251260)
- NSMCE2 (NSE2 SUMO ligase component of SMC5/6 complex): Microcephalic primordial dwarfism-insulin resistance syndrome (ORPHA:436182, very frequent)
- XRCC4 (X-ray repair cross complementing 4): Microcephalic primordial dwarfism-insulin resistance syndrome (ORPHA:436182, very frequent)
